Set: ENDOSOMAL ORGANIZATION AND TRANSPORTATION ASSEMBLY 2
Species: Homo sapiens
Database: Enrichr library CM4AI U2OS Protein Localization Assemblies
Set type: subunits of a protein complex or assembly
Resource: https://cm4ai.org/

Genes (24):
SH3BP1, CNOT9, PDGFD, DCTN3, CNOT6L, DCTN2, CNOT11, CNOT12, CARMIL1, CNOT2, CRACD, CAP1, DCTN6, CNOT1, CNOT10, WASHC1, CNOT3, CAPZA2, TWF1, CD2AP, ACTR1B, GGNBP2, CAPZB, MTPN
